# choline deficiency disease

Organism: Homo sapiens
Source: Rat Genome Database disease ontology annotations
Evidence codes: ISO sequence orthology

A nutritional deficiency disease that is characterized by deficiency of choline, which has been associated with development of fatty liver, and possibly has material basis in inadequate intake and exacerbated by a genetic predisposition.

Genes annotated directly (3):
- DNMT1 (DNA methyltransferase 1): ISO PMID:17724018
- DNMT3L (DNA methyltransferase 3 like): ISO PMID:17724018
- MBD2 (methyl-CpG binding domain protein 2): ISO PMID:17724018

Identifier: DOID:8456
Synonyms: choline deficiencies; choline deficiency
Parent terms: is a Vitamin B Deficiency
